# midbody

Organism: Caenorhabditis elegans
Source: WormEnrichr library Anatomy AutoRIF
Set type: genes linked to the term through PubMed papers that mention both

Genes (35):
air-2, ani-1, bed-3, brc-1, cyk-4, daf-2, dnc-2, dyn-1, elt-6, epg-8, F46C5.9, hcp-3, ina-1, inx-3, lgg-1, lgg-2, lin-26, lin-39, mig-15, mig-38, nck-1, nhr-43, nud-1, par-3, par-6,
sep-1, tbx-9, tln-1, top-2, txdc-9, txl-1, unc-59, unc-61, zen-4, ztf-17
